microRNA set: DAZL
Species: Homo sapiens
Database: miEAA, miRTarBase mature

microRNAs (1):
- hsa-miR-335-5p
